Organism: Drosophila melanogaster
Source: FlyEnrichr library GO Cellular Component 2018
Set type: genes annotated to a Gene Ontology cellular component

Genes (14):
Vha100-1, Vha100-2, Vha100-3, Vha100-4, Vha100-5, Vha16-1, Vha16-2, Vha16-3, Vha16-4, Vha16-5, VhaAC39-1, VhaM9, VhaPPA1-1, VhaPPA1-2

Set: vacuolar proton-transporting V-type ATPase, V0 domain (GO:0000220)
